ACACA (Homo sapiens): relations recorded in MSigDB transcription factor motif sets

ACACA has its expression controlled by ALX1; BPTF; FOXA1; FOXD3; FOXF2; FOXJ1; FOXJ2; FOXO3; FOXO4; GATA1; GTF2A1; GTF2A2; LEF1; MECOM; MEIS1; MYC; NF1; NR1H3 [PMID 30003287]; PCBP1; PDX1; POU3F1; RXRB; SMAD4; SP1; TRAF4.